# protein heterotetramerization

Organism: Rattus norvegicus
Source: Gene Ontology annotations
Aspect: biological process
Evidence codes: IDA direct assay; IEA electronic annotation; ISO sequence orthology; ISS sequence or structural similarity

The formation of a protein heterotetramer, a macromolecular structure consisting of four noncovalently associated subunits, of which not all are identical.

Genes annotated directly (4):
- Cbr4 (carbonyl reductase 4): involved in, ISS; IEA; ISO
- Grin1 (glutamate ionotropic receptor NMDA type subunit 1): involved in, IDA PMID:24876489
- Grin2b (glutamate ionotropic receptor NMDA type subunit 2B): involved in, IDA PMID:24876489
- Pkd1 (polycystin 1, transient receptor potential channel interacting): involved in, IEA; ISO

Genes annotated directly: involved in, ISS; ISO (7):
Cpsf7, Krt10, Gria3, Krt1, Nudt21, Hsd17b8, Farsa

Genes annotated directly: involved in, ISO (4):
- Rrm2 (ribonucleotide reductase regulatory subunit M2)
- Rrm1 (ribonucleotide reductase catalytic subunit M1)
- Farsb (phenylalanyl-tRNA synthetase subunit beta)
- Cpsf6 (cleavage and polyadenylation specific factor 6)

Identifier: GO:0051290
Synonyms: protein heterotetramer assembly; protein heterotetramer biosynthesis; protein heterotetramer biosynthetic process; protein heterotetramer formation
Parent terms: is a protein tetramerization; is a protein heterooligomerization
